KIAA1958 (Homo sapiens): relations recorded in curated interaction databases

KIAA1958 interacts with AQP1 (IntAct/BioGRID) [PMID 25416956]; CEP19 (IntAct/BioGRID) [PMID 25416956]; COASY (IntAct/BioGRID) [PMID 25416956]; FAM124B (IntAct/BioGRID) [PMID 25416956]; FOXA1 (BioGRID) [PMID 30572598]; GABARAPL2 (IntAct/BioGRID) [PMID 25416956, 31515488, 32296183]; LMO4 (IntAct/BioGRID) [PMID 25416956, 32296183]; MCRS1 (IntAct/BioGRID) [PMID 25416956]; MYC (BioGRID) [PMID 35013218]; RWDD2B (IntAct/BioGRID) [PMID 25416956]; S100A2 (BioGRID) [PMID 33961781]; SOCS3 (IntAct/BioGRID) [PMID 25416956, 32296183]; STAC (IntAct/BioGRID) [PMID 25416956, 32296183]; SUZ12 (BioGRID) [PMID 27634302]; TCEA2 (IntAct/BioGRID) [PMID 25416956, 32296183]; TCEANC (IntAct/BioGRID) [PMID 32296183]; THAP12 (IntAct/BioGRID) [PMID 32296183]; VIRMA (BioGRID) [PMID 29507755]; ZMYM2 (BioGRID) [PMID 32891193].